killer toxin resistance: increased
Saccharomyces cerevisiae S288C, Saccharomyces Genome Database phenotype annotations

The level of resistance to killer toxin, which is encoded on double-stranded RNA viruses carried by some yeast strains.

Genes whose perturbation gives this phenotype (305):
- AAT2 (aspartate transaminase AAT2): null, systematic mutation set, K28 killer toxin PMID:19853568
- ABP1 (Abp1p): null, systematic mutation set, K28 killer toxin PMID:19853568
- ADD66 (Add66p): null, systematic mutation set, K2 PMID:23227207; null, systematic mutation set, K28 killer toxin PMID:19853568
- AHK1: null, systematic mutation set, K2 PMID:23227207
- AIM26: null, systematic mutation set, K2 PMID:23227207
- ALG13 (N-acetylglucosaminyldiphosphodolichol N-acetylglucosaminyltransferase catalytic subunit ALG13): conditional, systematic mutation set, elevated temperature (34°C), K28 killer toxin PMID:19853568
- ALG14: conditional, systematic mutation set, elevated temperature (34°C), K28 killer toxin PMID:19853568
- ALG3: null, classical genetics, killer toxin HM-1 PMID:20803478
- ALG6: null, systematic mutation set, K28 killer toxin PMID:19853568
- ALG8: null, systematic mutation set, K2 PMID:23227207
- ALG9: unspecified, classical genetics, K1 killer toxin PMID:9335584
- ANP1: null, systematic mutation set, K28 killer toxin PMID:19853568
- APL1: null, systematic mutation set, K28 killer toxin PMID:19853568
- APL3: null, systematic mutation set, K28 killer toxin PMID:19853568
- APM4: null, systematic mutation set, K28 killer toxin PMID:19853568
- APP1: null, systematic mutation set, K28 killer toxin PMID:19853568
- APS2: null, systematic mutation set, K28 killer toxin PMID:19853568
- ARC18: null, systematic mutation set, K28 killer toxin PMID:19853568
- ARC40: conditional, systematic mutation set, elevated temperature (34°C), K28 killer toxin PMID:19853568
- ARR2: null, systematic mutation set, K2 PMID:23227207
- ARV1: null, systematic mutation set, K28 killer toxin PMID:19853568
- ATG40: null, systematic mutation set, K2 PMID:23227207
- ATP14: null, systematic mutation set, K2 PMID:23227207
- ATP17: null, systematic mutation set, K2 PMID:23227207
- ATP7: null, systematic mutation set, K28 killer toxin PMID:19853568
- ATS1: unspecified, classical genetics, K. lactis zymocin PMID:8065362; null, classical genetics, K. lactis zymocin PMID:11994165
- BER1: null, systematic mutation set, K28 killer toxin PMID:19853568
- BIG1: conditional, systematic mutation set, elevated temperature (34°C), K28 killer toxin PMID:19853568
- BST1: null, systematic mutation set, K28 killer toxin PMID:19853568
- BUD22: null, systematic mutation set, K2 PMID:23227207
- CAB3: conditional, systematic mutation set, elevated temperature (34°C), K28 killer toxin PMID:19853568
- CAB5: conditional, systematic mutation set, elevated temperature (34°C), K28 killer toxin PMID:19853568
- CAX4: null, classical genetics, killer toxin HM-1 PMID:20803478; null, systematic mutation set, K2 PMID:23227207; null, systematic mutation set, K28 killer toxin PMID:19853568
- CCR4: null, systematic mutation set, K2 PMID:23227207; null, systematic mutation set, K28 killer toxin PMID:19853568
- CCW12: null, systematic mutation set, K28 killer toxin PMID:19853568
- CDC26: null, systematic mutation set, K28 killer toxin PMID:19853568
- CHO1 (CDP-diacylglycerol-serine O-phosphatidyltransferase): null, classical genetics, killer toxin HM-1 PMID:20803478
- CHS3: unspecified, classical genetics, K. lactis zymocin PMID:8065362; unspecified, classical genetics PMID:8346675; unspecified, classical genetics PMID:1767590
- CKA2: null, systematic mutation set, K2 PMID:23227207; null, systematic mutation set, K28 killer toxin PMID:19853568
- CLB5: null, systematic mutation set, K28 killer toxin PMID:19853568
- CLC1: null, systematic mutation set, K2 PMID:23227207
- CNE1: null, systematic mutation set, K2 PMID:23227207
- COG1: null, systematic mutation set, K2 PMID:23227207
- COX11: null, systematic mutation set, K28 killer toxin PMID:19853568
- COX16 (Cox16p): null, systematic mutation set, K2 PMID:23227207
- COY1: null, systematic mutation set, K2 PMID:23227207
- CPR3: null, systematic mutation set, K28 killer toxin PMID:19853568
- CTR86 (Ctr86p): conditional, systematic mutation set, elevated temperature (34°C), K28 killer toxin PMID:19853568
- CWH41: null, systematic mutation set, K2 PMID:23227207; null, systematic mutation set, K28 killer toxin PMID:19853568
- CYC8: null, systematic mutation set, K28 killer toxin PMID:19853568
- DCW1: null, systematic mutation set, K2 PMID:23227207; null, systematic mutation set, K28 killer toxin PMID:19853568
- DFG5: null, systematic mutation set, K2 PMID:23227207
- DIA2: null, systematic mutation set, K28 killer toxin PMID:19853568
- DMA2: null, systematic mutation set, K28 killer toxin PMID:19853568
- DNF1: null, systematic mutation set, K2 PMID:23227207
- DOC1: null, systematic mutation set, K2 PMID:23227207
- DRE2 (electron carrier DRE2): conditional, systematic mutation set, elevated temperature (34°C), K28 killer toxin PMID:19853568
- DRS2 (aminophospholipid-translocating P4-type ATPase DRS2): null, systematic mutation set, K2 PMID:23227207; null, systematic mutation set, K28 killer toxin PMID:19853568
- EDE1: null, systematic mutation set, K2 PMID:23227207; null, systematic mutation set, K28 killer toxin PMID:19853568
- EGT2 (Egt2p): null, systematic mutation set, K2 PMID:23227207
- ELG1: null, systematic mutation set, K28 killer toxin PMID:19853568
- ELM1 (serine/threonine protein kinase ELM1): null, systematic mutation set, K2 PMID:23227207; null, systematic mutation set, K28 killer toxin PMID:19853568
- ELO2: null, systematic mutation set, K28 killer toxin PMID:19853568
- ELO3: null, systematic mutation set, K28 killer toxin PMID:19853568
- ELP2: unspecified, classical genetics, K. lactis zymocin PMID:8065362; unspecified, classical genetics PMID:1767590
- ELP3: unspecified, classical genetics, K. lactis zymocin PMID:8065362; unspecified, classical genetics PMID:1767590; null, systematic mutation set, K2 PMID:23227207; 1 more
- ELP4: unspecified, classical genetics, K. lactis zymocin PMID:8065362
- ELP6: unspecified, classical genetics, K. lactis zymocin PMID:8065362
- EMP65 (Emp65p): null, systematic mutation set, K28 killer toxin PMID:19853568
- END3: null, systematic mutation set, K28 killer toxin PMID:19853568
- EOS1: null, systematic mutation set, K28 killer toxin PMID:19853568
- ERD1: null, systematic mutation set, K28 killer toxin PMID:19853568
- ERD2: conditional, systematic mutation set, elevated temperature (34°C), K28 killer toxin PMID:19853568
- ERG27: conditional, systematic mutation set, elevated temperature (34°C), K28 killer toxin PMID:19853568
- ERG4: null, classical genetics, increased resistance to HM-1 and K1 killer toxins PMID:18628907
- EXG1: overexpression, classical genetics PMID:7565587
- FAR8: null, systematic mutation set, K2 PMID:23227207
- FEN2: null, systematic mutation set, K28 killer toxin PMID:19853568
- FKS1: null, systematic mutation set, K2 PMID:23227207
- FLC1: null, systematic mutation set, K28 killer toxin PMID:19853568
- FPS1: null, classical genetics, killer toxin HM-1 PMID:20803478; null, homozygous diploid, HM-1 PMID:23065846
- FUN30: null, systematic mutation set, K2 PMID:23227207
- GAG1 (Gag1p): null, systematic mutation set, K28 killer toxin PMID:19853568
- GAS1: null, systematic mutation set, K28 killer toxin PMID:19853568
- GDA1: null, systematic mutation set, K28 killer toxin PMID:19853568
- GDS1: null, systematic mutation set, K28 killer toxin PMID:19853568
- GIN4: null, systematic mutation set, K28 killer toxin PMID:19853568
- GIS4: null, systematic mutation set, K28 killer toxin PMID:19853568
- GLO3: null, systematic mutation set, K28 killer toxin PMID:19853568
- GND1: null, systematic mutation set, K28 killer toxin PMID:19853568
- GPI10: conditional, systematic mutation set, elevated temperature (34°C), K28 killer toxin PMID:19853568
- GPI12: conditional, systematic mutation set, elevated temperature (34°C), K28 killer toxin PMID:19853568
- GPI15: conditional, systematic mutation set, elevated temperature (34°C), K28 killer toxin PMID:19853568
- GPI16 (GPI-anchor transamidase subunit GPI16): conditional, systematic mutation set, elevated temperature (34°C), K28 killer toxin PMID:19853568
- GPI17: conditional, systematic mutation set, elevated temperature (34°C), K28 killer toxin PMID:19853568
- GPI19: conditional, systematic mutation set, elevated temperature (34°C), K28 killer toxin PMID:19853568
- GPI8: conditional, systematic mutation set, elevated temperature (34°C), K28 killer toxin PMID:19853568
- GPX2: null, systematic mutation set, K2 PMID:23227207
- GTR1: null, systematic mutation set, K28 killer toxin PMID:19853568
- HER2: null, systematic mutation set, K28 killer toxin PMID:19853568
- HKR1: overexpression, classical genetics PMID:8113191
- HOC1 (alpha-1,6-mannosyltransferase): null, systematic mutation set, K28 killer toxin PMID:19853568
- HOT1: null, homozygous diploid, HM-1 PMID:23065846
- HRR25: unspecified, classical genetics, K. lactis zymocin PMID:8065362; conditional, classical genetics, permissive temperature (30°C), K. lactis zymocin PMID:12756531; reduction of function, classical genetics, mutant survives growth inhibition by K. lactis zymocin, a tRNA anticodon nuclease (tRNase) ribotoxin PMID:40930532; 1 more
- HSL7 (protein arginine N-methyltransferase): null, systematic mutation set, K28 killer toxin PMID:19853568
- ICS3: null, systematic mutation set, K28 killer toxin PMID:19853568
- IKI3 (Elongator subunit IKI3): unspecified, classical genetics, K. lactis zymocin PMID:8065362
- IMP2: null, systematic mutation set, K2 PMID:23227207
- IMP21: unspecified, classical genetics, K1 killer toxin PMID:9335584
- IPT1: unspecified, classical genetics, K. lactis zymocin PMID:8065362
- IRC6: null, systematic mutation set, K2 PMID:23227207; null, systematic mutation set, K28 killer toxin PMID:19853568
- JIP3: null, systematic mutation set, K2 PMID:23227207
- KAR3: null, systematic mutation set, K28 killer toxin PMID:19853568
- KEI1 (Kei1p): conditional, systematic mutation set, elevated temperature (34°C), K28 killer toxin PMID:19853568
- KES1 (oxysterol-binding protein KES1): null, systematic mutation set, K2 PMID:23227207
- KEX1: null, systematic mutation set, K2 PMID:23227207
- KEX2: null, systematic mutation set, K2 PMID:23227207
- KRE1: reduction of function, classical genetics, Williopsis saturnus var. mrakii killer toxin PMID:12039888; null, systematic mutation set, K2 PMID:23227207; null, systematic mutation set, K28 killer toxin PMID:19853568
- KRE2: unspecified, classical genetics, K1 killer toxin PMID:9335584; null, systematic mutation set, K28 killer toxin PMID:19853568
- KRE6: unspecified, classical genetics, K1 killer toxin PMID:9335584; null, systematic mutation set, K2 PMID:23227207; null, systematic mutation set, K28 killer toxin PMID:19853568
- KRE9 (Kre9p): unspecified, classical genetics, K1 killer toxin PMID:8462845
- KSS1: null, homozygous diploid, HM-1 PMID:23065846
- KTI11: unspecified, classical genetics, K. lactis zymocin PMID:8065362; null, classical genetics, K. lactis zymocin PMID:11994165; null, classical genetics, K. lactis zymocin; 50% (v/v) PMID:18627462; 1 more
- KTI12: overexpression, classical genetics, K. lactis zymocin PMID:8065362; unspecified, classical genetics, K. lactis zymocin PMID:8065362; null, classical genetics, K. lactis zymocin (50%(v/v)) PMID:32236652; 6 more
- LDB17: null, systematic mutation set, K28 killer toxin PMID:19853568
- LDS2: null, systematic mutation set, K2 PMID:23227207
- LEM3: null, systematic mutation set, K2 PMID:23227207; null, systematic mutation set, K28 killer toxin PMID:19853568
- LMO1: null, systematic mutation set, K2 PMID:23227207; null, systematic mutation set, K28 killer toxin PMID:19853568
- LRG1: null, systematic mutation set, K2 PMID:23227207
- LST4: null, systematic mutation set, K28 killer toxin PMID:19853568
- LTO1: conditional, systematic mutation set, elevated temperature (34°C), K28 killer toxin PMID:19853568
- MATA1: overexpression, classical genetics, K. lactis zymocin PMID:8065362
- MDM36: null, systematic mutation set, K2 PMID:23227207
- MFA1: null, systematic mutation set, K2 PMID:23227207
- MMM1 (ERMES complex subunit MMM1): null, systematic mutation set, K2 PMID:23227207; null, systematic mutation set, K28 killer toxin PMID:19853568
- MNL1: null, systematic mutation set, K28 killer toxin PMID:19853568
- MNN1: null, systematic mutation set, K28 killer toxin PMID:19853568
- MNN10: null, systematic mutation set, K28 killer toxin PMID:19853568
- MNN2 (alpha-1,2-mannosyltransferase MNN2): null, systematic mutation set, K28 killer toxin PMID:19853568; null, classical genetics, K28 killer toxin, increase in K28 resistance using halo assays, due to reduced binding of K28 using halo and liquid pl PMID:40557545
- MNN5: null, systematic mutation set, K28 killer toxin PMID:19853568
- MNN9: null, systematic mutation set, K28 killer toxin PMID:19853568
- MNS1: null, classical genetics, killer toxin HM-1 PMID:20803478
- MRP20: null, systematic mutation set, K2 PMID:23227207
- MRPL13: null, systematic mutation set, K2 PMID:23227207; null, systematic mutation set, K28 killer toxin PMID:19853568
- MRPL15 (mitochondrial 54S ribosomal protein mL57 MRPL15): null, systematic mutation set, K2 PMID:23227207; null, systematic mutation set, K28 killer toxin PMID:19853568
- MRPL27: null, systematic mutation set, K2 PMID:23227207
- MRPL3 (mitochondrial 54S ribosomal protein mL44 MRPL3): null, systematic mutation set, K2 PMID:23227207
- MRPL40: null, systematic mutation set, K28 killer toxin PMID:19853568
- MRPL6: null, systematic mutation set, K2 PMID:23227207
- MRPL9: null, systematic mutation set, K28 killer toxin PMID:19853568
- MRX1: null, systematic mutation set, K28 killer toxin PMID:19853568
- MSE1: null, systematic mutation set, K2 PMID:23227207
- MSY1: null, systematic mutation set, K2 PMID:23227207
- MYO5: null, systematic mutation set, K28 killer toxin PMID:19853568
- NAM2: null, systematic mutation set, K2 PMID:23227207; null, systematic mutation set, K28 killer toxin PMID:19853568
- NAM7: null, systematic mutation set, K28 killer toxin PMID:19853568
- NBA1: null, systematic mutation set, K2 PMID:23227207
- NBP2: null, systematic mutation set, K2 PMID:23227207
- NCE101: null, systematic mutation set, K2 PMID:23227207
- NGL2: null, systematic mutation set, K28 killer toxin PMID:19853568
- NMD2: null, systematic mutation set, K28 killer toxin PMID:19853568
- NST1: null, systematic mutation set, K28 killer toxin PMID:19853568
- OPI6: null, systematic mutation set, K2 PMID:23227207
- OPI9: null, systematic mutation set, K28 killer toxin PMID:19853568
- ORC1: conditional, systematic mutation set, elevated temperature (34°C), K28 killer toxin PMID:19853568
- ORC4: conditional, systematic mutation set, elevated temperature (34°C), K28 killer toxin PMID:19853568
- OST2: conditional, systematic mutation set, elevated temperature (34°C), K28 killer toxin PMID:19853568
- OST3: null, systematic mutation set, K2 PMID:23227207; null, systematic mutation set, K28 killer toxin PMID:19853568
- OST6: null, classical genetics, killer toxin HM-1 PMID:20803478
- PBN1: conditional, systematic mutation set, elevated temperature (34°C), K28 killer toxin PMID:19853568
- PBS2: overexpression, classical genetics PMID:7565587
- PER1: null, systematic mutation set, K28 killer toxin PMID:19853568
- PEX29: null, systematic mutation set, K2 PMID:23227207
- PEX6: unspecified, classical genetics, K1 killer toxin PMID:9335584
- PFA3: null, systematic mutation set, K2 PMID:23227207
- PFK27: null, systematic mutation set, K2 PMID:23227207
- PGM1: null, systematic mutation set, K2 PMID:23227207
- PHO86: null, systematic mutation set, K28 killer toxin PMID:19853568
- PIN4: null, systematic mutation set, K2 PMID:23227207
- PMA1: unspecified, classical genetics, K. lactis zymocin PMID:8065362
- PMI40: conditional, systematic mutation set, elevated temperature (34°C), K28 killer toxin PMID:19853568
- PMR1 (Ca(2+)/Mn(2+)-transporting P-type ATPase PMR1): null, systematic mutation set, K28 killer toxin PMID:19853568
- PMT1: null, systematic mutation set, K2 PMID:23227207
- PMT2: null, systematic mutation set, K2 PMID:23227207; null, systematic mutation set, K28 killer toxin PMID:19853568
- POL30: conditional, systematic mutation set, elevated temperature (34°C), K28 killer toxin PMID:19853568
- POP2: null, systematic mutation set, K28 killer toxin PMID:19853568
- PPZ1: null, systematic mutation set, K2 PMID:23227207
- PTC1: null, homozygous diploid, HM-1 PMID:23065846
- PTP2: null, homozygous diploid, HM-1 PMID:23065846
- PTP3: null, homozygous diploid, HM-1 PMID:23065846
- QRI7: null, systematic mutation set, K2 PMID:23227207
- RAV1: null, systematic mutation set, K28 killer toxin PMID:19853568
- RGM1 (Rgm1p): null, systematic mutation set, K28 killer toxin PMID:19853568
- RIB3: conditional, systematic mutation set, elevated temperature (34°C), K28 killer toxin PMID:19853568
- RIM1: null, systematic mutation set, K28 killer toxin PMID:19853568
- RLM1: null, systematic mutation set, K2 PMID:23227207
- ROT1: null, classical genetics, YPD plus sorbitol (0.6 M) PMID:15470097; conditional, systematic mutation set, elevated temperature (34°C), K28 killer toxin PMID:19853568
- ROT2: null, systematic mutation set, K2 PMID:23227207; null, systematic mutation set, K28 killer toxin PMID:19853568
- ROX1: null, systematic mutation set, K28 killer toxin PMID:19853568
- RPL26A: null, systematic mutation set, K2 PMID:23227207
- RPL27A: null, systematic mutation set, K2 PMID:23227207
- RRG8: null, systematic mutation set, K2 PMID:23227207
- RSC58: conditional, systematic mutation set, elevated temperature (34°C), K28 killer toxin PMID:19853568
- RSC6: conditional, systematic mutation set, elevated temperature (34°C), K28 killer toxin PMID:19853568
- RSC9: conditional, systematic mutation set, elevated temperature (34°C), K28 killer toxin PMID:19853568
- RVS161: null, systematic mutation set, K28 killer toxin PMID:19853568
- RVS167: null, systematic mutation set, K28 killer toxin PMID:19853568
- SAC1: null, classical genetics, reduced temperature (14°C), K1 killer toxin PMID:15450187; null, classical genetics, reduced temperature (14°C), K2 killer toxin PMID:15450187
- SAC6: null, systematic mutation set, K28 killer toxin PMID:19853568
- SAC7 (GTPase-activating protein SAC7): null, systematic mutation set, K28 killer toxin PMID:19853568
- SAP30: null, systematic mutation set, K28 killer toxin PMID:19853568
- SCJ1: null, systematic mutation set, K2 PMID:23227207
- SCW4: null, systematic mutation set, K2 PMID:23227207
- SEC72: null, systematic mutation set, K28 killer toxin PMID:19853568
- SEH1: null, classical genetics, K1 killer toxin PMID:18628907
- SFL1: null, systematic mutation set, K2 PMID:23227207; null, systematic mutation set, K28 killer toxin PMID:19853568
- SGF11 (SAGA histone acetyltransferase complex subunit SGF11): null, systematic mutation set, K2 PMID:23227207
- SHE4 (She4p): null, systematic mutation set, K2 PMID:23227207; null, systematic mutation set, K28 killer toxin PMID:19853568
- SHP1: null, systematic mutation set, K28 killer toxin PMID:19853568
- SIR1: null, systematic mutation set, K2 PMID:23227207; null, systematic mutation set, K28 killer toxin PMID:19853568
- SIR2: null, systematic mutation set, K28 killer toxin PMID:19853568
- SIR3: null, systematic mutation set, K28 killer toxin PMID:19853568
- SIR4: null, systematic mutation set, K2 PMID:23227207; null, systematic mutation set, K28 killer toxin PMID:19853568
- SLA1: null, systematic mutation set, K28 killer toxin PMID:19853568
- SLA2: conditional, classical genetics, semi-permissive temperature (30°C), K28 killer toxin PMID:10972812; null, systematic mutation set, K28 killer toxin PMID:19853568
- SLC1: null, systematic mutation set, K2 PMID:23227207
- SLM4: null, systematic mutation set, K2 PMID:23227207; null, systematic mutation set, K28 killer toxin PMID:19853568
- SLP1 (Slp1p): null, systematic mutation set, K2 PMID:23227207
- SMI1: reduction of function, classical genetics PMID:8289782; reduction of function, classical genetics, Williopsis saturnus var. mrakii killer toxin PMID:12039888; null, systematic mutation set, K2 PMID:23227207
- SNC2: null, systematic mutation set, K28 killer toxin PMID:19853568
- SND3: null, systematic mutation set, K28 killer toxin PMID:19853568
- SNF5: null, systematic mutation set, K28 killer toxin PMID:19853568
- SNM1: conditional, systematic mutation set, elevated temperature (34°C), K28 killer toxin PMID:19853568
- SNT309: null, systematic mutation set, K2 PMID:23227207
- SNZ1: null, systematic mutation set, K2 PMID:23227207
- SOK2: null, systematic mutation set, K28 killer toxin PMID:19853568
- SPF1: null, classical genetics, salt mediated killer toxin (SMKT) PMID:10361284; null, classical genetics, salt mediated killer toxin (SMKT); resistance further increased by addition of CaCl2 PMID:10361284; null, systematic mutation set, K28 killer toxin PMID:19853568
- SPO23: null, systematic mutation set, K2 PMID:23227207
- SRB8: null, systematic mutation set, K28 killer toxin PMID:19853568
- SRL1: null, systematic mutation set, K2 PMID:23227207
- SRV2: null, systematic mutation set, K28 killer toxin PMID:19853568
- SSE1: null, systematic mutation set, K28 killer toxin PMID:19853568
- SSK22: null, homozygous diploid, HM-1 PMID:23065846
- SSN2: null, systematic mutation set, K28 killer toxin PMID:19853568
- SSN8: null, systematic mutation set, K28 killer toxin PMID:19853568
- STB1: null, systematic mutation set, K2 PMID:23227207
- STE20: null, homozygous diploid, HM-1 PMID:23065846
- STE7: null, homozygous diploid, HM-1 PMID:23065846
- STL1: null, homozygous diploid, HM-1 PMID:23065846
- SUL1: null, systematic mutation set, K28 killer toxin PMID:19853568
- SWP1 (dolichyl-diphosphooligosaccharide-protein glycotransferase): conditional, systematic mutation set, elevated temperature (34°C), K28 killer toxin PMID:19853568
- SWT21: null, systematic mutation set, K28 killer toxin PMID:19853568
- TED1: null, systematic mutation set, K28 killer toxin PMID:19853568
- THP1: null, systematic mutation set, K2 PMID:23227207
- TIM50: conditional, systematic mutation set, elevated temperature (34°C), K28 killer toxin PMID:19853568
- TIR2 (putative GPI-anchored mannoprotein): null, systematic mutation set, K2 PMID:23227207
- TOK1: null, classical genetics, K1 killer toxin PMID:10555144
- TOS1: null, systematic mutation set, K2 PMID:23227207
- TPK3: null, systematic mutation set, K28 killer toxin PMID:19853568
- TRM11: null, classical genetics, K1 killer toxin PMID:18628907
- TRM9: unspecified, classical genetics, K. lactis zymocin PMID:8065362; unspecified, classical genetics PMID:1767590
- TRS31 (TRAPP subunit TRS31): conditional, systematic mutation set, elevated temperature (34°C), K28 killer toxin PMID:19853568
- TRS33: null, systematic mutation set, K2 PMID:23227207
- TRS65: null, classical genetics, K1 killer toxin PMID:8462845; unspecified, classical genetics, K1 killer toxin PMID:8462845; null, systematic mutation set, K2 PMID:23227207
- TSC13: conditional, systematic mutation set, elevated temperature (34°C), K28 killer toxin PMID:19853568
- TUL1: null, systematic mutation set, K28 killer toxin PMID:19853568
- TUP1: null, systematic mutation set, K2 PMID:23227207; null, systematic mutation set, K28 killer toxin PMID:19853568
- UBC7: null, systematic mutation set, K2 PMID:23227207
- UBP6: null, systematic mutation set, K28 killer toxin PMID:19853568
- UBX2: null, systematic mutation set, K2 PMID:23227207
- UTH1: null, systematic mutation set, K2 PMID:23227207
- UTP15: conditional, systematic mutation set, elevated temperature (34°C), K28 killer toxin PMID:19853568
- VPS74: null, systematic mutation set, K28 killer toxin PMID:19853568
- VRP1: null, systematic mutation set, K28 killer toxin PMID:19853568
- VTC2 (vacuolar transporter chaperone): null, systematic mutation set, K2 PMID:23227207
- VTS1: null, systematic mutation set, K28 killer toxin PMID:19853568
- YAL056C-A: null, systematic mutation set, K2 PMID:23227207; null, systematic mutation set, K28 killer toxin PMID:19853568
- YBL044W: null, systematic mutation set, K2 PMID:23227207
- YBL083C: null, classical genetics, killer toxin HM-1 PMID:20803478
- YCP4: null, systematic mutation set, K2 PMID:23227207
- YDL009C: null, systematic mutation set, K2 PMID:23227207
- YDL041W: null, systematic mutation set, K2 PMID:23227207; null, systematic mutation set, K28 killer toxin PMID:19853568
- YDR442W: null, systematic mutation set, K28 killer toxin PMID:19853568
- YEH1: null, systematic mutation set, K28 killer toxin PMID:19853568
- YEH2 (sterol esterase): null, systematic mutation set, K28 killer toxin PMID:19853568
- YGR069W: null, systematic mutation set, K2 PMID:23227207
- YIR043C: null, systematic mutation set, K2 PMID:23227207
- YKL131W: null, systematic mutation set, K2 PMID:23227207
- YLR001C: null, systematic mutation set, K2 PMID:23227207
- YLR111W: null, systematic mutation set, K28 killer toxin PMID:19853568
- YMR193C-A: null, systematic mutation set, K2 PMID:23227207
- YNCB0018W: overexpression, classical genetics, K. lactis zymocin PMID:8065362
- YNK1: null, systematic mutation set, K2 PMID:23227207
- YNL011C (uncharacterized protein): null, systematic mutation set, K2 PMID:23227207
- YOL024W: null, systematic mutation set, K28 killer toxin PMID:19853568
- YOL036W: null, systematic mutation set, K2 PMID:23227207
- YOL037C: null, systematic mutation set, K2 PMID:23227207
- YOL131W: null, systematic mutation set, K2 PMID:23227207
- YOR139C: null, systematic mutation set, K28 killer toxin PMID:19853568
- YPK1: null, systematic mutation set, K28 killer toxin PMID:19853568
- YPS7: null, systematic mutation set, K2 PMID:23227207; null, systematic mutation set, K28 killer toxin PMID:19853568
- YSP3: null, systematic mutation set, K2 PMID:23227207
- YUR1: null, systematic mutation set, K28 killer toxin PMID:19853568
- ZAP1: null, systematic mutation set, K28 killer toxin PMID:19853568
- ZUO1: null, classical genetics, killer toxin HM-1 PMID:20803478
